Organism: Homo sapiens
Source: Harmonizome dataset GO Cellular Component Annotations 2025
Set type: cellular component
Association: gene-cellular component associations from curated gene annotations
Measurement: association by literature curation

Genes (16):
ATP7A, FURIN, GOPC, IGF2R, RAB12, RAB13, RAB14, RAB27B, RAB8A, RAB8B, RASSF9, SPG21, STEAP2, TGOLN2, TMED10, TMED9

Set: trans-Golgi network transport vesicle
A vesicle that mediates transport between the trans-Golgi network and other parts of the cell. (Gene Ontology, GO_0030140)
Link: http://amigo.geneontology.org/amigo/term/GO:0030140
